# HOXC-AS1

Organism: Homo sapiens
Source: miEAA, NPInter mature

microRNAs (12):
- hsa-miR-15b-5p
- hsa-miR-16-1-3p
- hsa-miR-195-3p
- hsa-miR-331-3p
- hsa-miR-382-5p
- hsa-miR-423-5p
- hsa-miR-424-5p
- hsa-miR-491-3p
- hsa-miR-497-3p
- hsa-miR-503-3p
- hsa-miR-665
- hsa-miR-744-3p
